Organism: Homo sapiens
Source: Enrichr library Orphanet Augmented 2021
Set type: genes associated with a disease
Resource: http://www.orphadata.org/

Genes (102):
ACTR1A AGPAT1 AP2M1 ARHGDIA ARL2 BANF1 C11orf68 C12orf57 CCDC124 CDIPT CDK16 CIB2 COL6A2 COPS6 CRTAP CTDNEP1 CUEDC2 CUTA CYB5R3 DAPK3 DCTN2 DEXI DGCR6L DMPK DRAP1
EMD FAM234A FAM50A FGD1 FHL1 FSTL1 GDI1 HCFC1R1 HSPB6 IDH3G INAFM1 JAM3 JMJD8 KIAA1191 LDOC1 LOXL1 LTBP4 MAF1 MCRIP1 MFGE8 MLF2 MN1 MRC2 MTCH1 MXRA7
NAA10 NDUFB11 NELFB NLGN2 NME4 P3H3 PCBP4 PDLIM7 POMGNT2 PPDPF PPP2R1A PRAF2 PTDSS2 PTMS PTOV1 RAB11B RAB34 RABAC1 RBM42 RBPMS2 RFNG RRAS RTL8A RTL8B RTL8C
SCARF2 SELENON SF3A2 SGTA SH3GL1 SLC39A13 SNTA1 SORBS3 SRPX STK25 STUB1 SYDE1 SZRD1 TAF6 TCEA2 TPM2 TRAPPC1 TSR3 UBE2E3 UBE2M UBL4A UCK1 USP11 VEGFB VKORC1
ZDHHC8 ZNF358

Gene set: X-linked Emery-Dreifuss muscular dystrophy ORPHA:98863
